# negative regulation of protein metabolic process

Organism: Sus scrofa
Source: Gene Ontology annotations
Aspect: biological process
Evidence codes: IEA electronic annotation

Any process that stops, prevents, or reduces the frequency, rate or extent of chemical reactions and pathways involving a protein.

Genes annotated directly (3):
- EDN1 (endothelin 1): involved in, IEA
- EDNRB (endothelin receptor type B): involved in, IEA
- APOE (apolipoprotein E): involved in, IEA

Further genes annotated to more specific terms (252):
TAF9, IREB2, RIDA, CRTAP, TIMP1, USP9X, BAG6, DDX3X, DNAJC3, BAG2, TRIM44, ITGAV, NOP53, PIN1, GIGYF2, EIF4ENIF1, BIN1, LOC146405819, ERRFI1, SERBP1, OGT, MAP1A, SVIP, FXYD1, VPS28,
ENC1, VTN, DCUN1D3, THBS1, PPIA, WAC, AQP11, KAT2A, IFRD2, BEX4, MRPL13, KLHL40, ITM2C, STYX, HFE, MINAR1, RIC1, NCL, GNL3L, SRP9, CEP63, EPRS1, TIMP3, TRIM39, UNK,
LAMP3, CD84, FSCB, N4BP1, CBX4, ADAM10, MESD, CLU, CALR, FLOT2, PRKAR2A, HDAC6, IGF2BP1, RELA, CDK2, UFSP2, CDK1, ATRAID, NELL1, QKI, BEX3, KAT2B, TSPO, TIMP4, HMGCR,
TMEM98, FXR1, BTG2, APOD, NANOS2, CTNNB1, USP7, USP14, PFDN1, MAD2L1, SERPINE1, AIDA, TNRC6A, INS, PRMT6, UCHL5, PAIP2, EIF4G1, RPL13A, PFDN2, GDPD5, USP4, TNFAIP3, ILF3, DNAJA1,
SHFL, ALAD, GTPBP4, PAIP2B, PHB1, SERPINE2, PURA, PSEN1, SPINK14, GIGYF1, PCIF1, HHEX, PLAA, HIPK2, PSMF1, DDRGK1, PUS7, FMN2, I3L8K3, RTN4, AGO2, ACOT8, TM4SF20, IGF2BP2, DAPK1,
ACP4, CHAC1, ITM2A, FURIN, IL10, EIF2AK3, WTIP, NMNAT2, TYMS, CNOT10, SPRY2, NOS2, USP38, CAPN3, EIF2AK1, CEP78, ZAR1, APCS, KNG1, SPOPL, DAPK3, MGAT4D, UFL1, AZIN2, EIF2AK4,
SESN2, CSTB, GPS2, NANOS1, PARP16, CAPRIN1, PML, GIPC1, MARCHF7, EIF4EBP3, MAD2L2, TPPP, ZFP36L1, TREM2, EIF2S1, CRY1, RNF139, CPEB2, SNCA, USP8, RILP, PTX3, PIAS3, INHBB, SNRNP70,
GAPDH, GZMB, GGA3, F2, A0A8W4FB12, CTSZ, U2AF2, CPEB1, MALSU1, RPL11, SH3RF2, UBXN1, PLAT, USP5, SPINK7, NXN, IVNS1ABP, NR1H3, RGP1, ISG15, TRIM40, ANG, CTSA, GAS1, HELZ,
EIF4EBP2, DMWD, LRRK2, PTPN3, CCAR2, LOC110261265, PRMT3, SAMD4A, PRKCG, EIF3H, SIRT2, USP25, LOC100519023, FMR1, SPINK9, WNK1, CNOT1, PHF20L1, P3H1, NANOS3, SQSTM1, DAP, DAPL1, OPHN1, SF3B3,
ZAR1L, ALKBH3, CAMLG, EIF4EBP1, RPL23, FBXO32, ITGB3, TRIM21, LOC100520618, PRKCE, TLK2, LIMD1, CPEB4, TRIM71, EIF4A3, ADGRB1, CPEB3, TIA1, ITM2B, SPG11, RACK1, STK33, WT1, SVBP, FLCN,
SAMD4B, DAB2IP

Identifier: GO:0051248
Synonyms: down regulation of cellular protein metabolic process; down regulation of protein metabolic process; down-regulation of cellular protein metabolic process; down-regulation of protein metabolic process; downregulation of cellular protein metabolic process; downregulation of protein metabolic process
Parent terms: is a negative regulation of macromolecule metabolic process; is a regulation of protein metabolic process
Regulates: negatively regulates protein metabolic process
Child terms with annotated genes: negative regulation of translation (80); negative regulation of protein modification process (57); negative regulation of granulocyte macrophage colony-stimulating factor production (1); negative regulation of hepatocyte growth factor production (1); negative regulation of protein catabolic process (78); negative regulation of proteolysis (28); negative regulation of hemoglobin biosynthetic process (1); negative regulation of lipoprotein metabolic process (3); negative regulation of amyloid precursor protein catabolic process (9); negative regulation of glycoprotein metabolic process (10); negative regulation of protein maturation (9); negative regulation of amyloid fibril formation (5)
